# muscarinic

Organism: Homo sapiens
Source: Harmonizome dataset GeneRIF Biological Term Annotations
Set type: biological term
Association: gene-biological term associations from literature-supported statements describing functions of genes
Measurement: association by literature curation

Genes (62):
KCNQ2, IGF1R, CRHR1, HTR1A, TRPC5, RPS6, ARF1, GHRL, IL6, BCL2L11, CRHR2, TRPC7, MAPK1, APP, CFTR, KDR, MTOR, PLCE1, ADRB2, CHRM1, KCNJ2, PRKCG, SRF, CHRM2, DCT,
RGS4, AKAP5, GRIA4, GRIA1, PLAT, ARF6, BACE1, ARRB1, GRIA3, GRIN1, GCG, SOD1, PTK2, GRIA2, RAP2B, CXCL8, MAPT, CHRM3, RPS6KB1, NFKB1, RGS7BP, CHRNB1, CHRM4, GNAQ, TRPM8,
GNA11, CHRNA7, ADCY2, PLCB3, EIF2AK2, MAPK3, CHRM5, KCNJ8, EDN1, ARRB2, DGKE, KCNQ3
